Organism: Homo sapiens
Source: Gene Ontology annotations
Aspect: biological process
Evidence codes: IDA direct assay; IEA electronic annotation; ISS sequence or structural similarity; TAS traceable author statement

Genes annotated directly (4):
- HYAL2 (hyaluronidase 2): involved in, ISS
- AVPR2 (arginine vasopressin receptor 2): involved in, IDA PMID:19440390
- AVP (arginine vasopressin): involved in, IDA PMID:33742150; TAS PMID:33742150
- HAS2 (hyaluronan synthase 2): involved in, ISS; IEA

GO term: renal water absorption
A renal system process in which water is taken up from the collecting ducts and proximal and distal loops of the nephron. In non-mammalian species, absorption may occur in related structures.
Identifier: GO:0070295
Synonyms: nephron water absorption; renal water reabsorption
Parent terms: is a renal water transport; is a renal absorption
